# Mo-molybdopterin cofactor biosynthetic process

Organism: Macaca mulatta
Source: Gene Ontology annotations
Aspect: biological process
Evidence codes: IBA biological aspect of ancestor; IEA electronic annotation

The chemical reactions and pathways resulting in the formation of the Mo-molybdopterin cofactor, essential for the catalytic activity of some enzymes. The cofactor consists of a mononuclear molybdenum (Mo) ion coordinated by one or two molybdopterin ligands.

Genes annotated directly (2):
- MOCS1 (molybdenum cofactor synthesis 1): involved in, IEA; IBA
- GPHN (gephyrin): involved in, IEA; IBA

Genes annotated directly: involved in, IEA (4):
- MOCS3 (molybdenum cofactor synthesis 3)
- MOCOS (molybdenum cofactor sulfurase)
- A0A5F7ZLS6
- MOCS2 (molybdenum cofactor synthesis 2)

Identifier: GO:0006777
Synonyms: Mo-molybdopterin cofactor anabolism; Mo-molybdopterin cofactor biosynthesis; Mo-molybdopterin cofactor formation; Mo-molybdopterin cofactor synthesis; Moco biosynthesis; Moco biosynthetic process
Parent terms: is a Mo-molybdopterin cofactor metabolic process; is a molybdopterin cofactor biosynthetic process
